Organism: Homo sapiens
Source: Alliance of Genome Resources disease annotations
Evidence codes: IAGP association of genotype and phenotype; IDA direct assay; IEP expression pattern

Associated genes (6):
- CGA (glycoprotein hormones, alpha polypeptide): marker, IEP PMID:2473429
- EFTUD2 (elongation factor Tu GTP binding domain containing 2): marker, IEP PMID:32447180
- MLH1 (mutL homolog 1): implicated, IDA PMID:15338238
- MMP2 (matrix metallopeptidase 2): marker, IEP PMID:16884384
- MSH2 (mutS homolog 2): marker, IEP PMID:15338238 | implicated, IDA PMID:15338238
- PDGFRB (platelet derived growth factor receptor beta): marker, IEP PMID:8504434

Associated genes: implicated, IAGP (4):
- MEI1 (meiotic double-stranded break formation protein 1)
- TOP6BL (TOP6B like initiator of meiotic double strand breaks)
- KHDC3L (KH domain containing 3 like, subcortical maternal complex member)
- NLRP7 (NLR family pyrin domain containing 7)

Disease: gestational trophoblastic neoplasm
A group of diseases arising from pregnancy that are commonly associated with hyperplasia of trophoblasts (TROPHOBLAST) and markedly elevated human CHORIONIC GONADOTROPIN. They include HYDATIDIFORM MOLE, invasive mole (HYDATIDIFORM MOLE, INVASIVE), placental-site trophoblastic tumor (TROPHOBLASTIC TUMOR, PLACENTAL SITE), and CHORIOCARCINOMA. These neoplasms have varying propensities for invasion and spread.
Identifier: DOID:3590
Synonyms: gestational trophoblastic disease; gestational trophoblastic diseases; gestational trophoblastic neoplasia; gestational trophoblastic neoplasms
Parent terms: is a endometrial cancer; is a trophoblastic neoplasm
